Disease: carpal tunnel syndrome 2
Species: Mus musculus
Database: Alliance of Genome Resources disease annotations
Description: A carpal tunnel syndrome that has material basis in heterozygous mutation in the COMP gene on chromosome 19p13.11.
Identifier: DOID:0070467
Synonyms: CTS2
Parent terms: is a autosomal dominant disease; is a carpal tunnel syndrome
Evidence codes: IEA electronic annotation

Associated genes (1):
- Comp (cartilage oligomeric matrix protein): implicated via orthology, IEA based on COMP (Hsa)
